# Rab-protein geranylgeranyltransferase complex

Organism: Bos taurus
Source: Gene Ontology annotations
Aspect: cellular component
Evidence codes: IBA biological aspect of ancestor; IEA electronic annotation; ISS sequence or structural similarity

An protein-containing complex which catalyzes of the transfer of a geranyl-geranyl group from geranylgeranyl pyrophosphate to a Rab protein. In mammals it is composed of an alpha and a beta subunit, and associates with an accessory protein Rep (Rab escort protein).

Genes annotated directly (4):
- CHM (CHM Rab escort protein): part of, IEA; IBA
- CHML (CHM like Rab escort protein): part of, IEA
- RABGGTB (Rab geranylgeranyltransferase subunit beta): part of, IEA; ISS; IBA
- RABGGTA (Rab geranylgeranyltransferase subunit alpha): part of, ISS; IBA

Identifier: GO:0005968
Synonyms: GGTase-II complex; Rab geranylgeranyltransferase complex; RabGGTase complex
Parent terms: is a transferase complex; part of cytoplasm
